microRNA set: SORBS3
Species: Homo sapiens
Database: miEAA, NPInter mature

microRNAs (21):
- hsa-miR-24-2-5p
- hsa-miR-4735-5p
- hsa-miR-1229-3p
- hsa-miR-18a-3p
- hsa-miR-877-3p
- hsa-miR-744-3p
- hsa-miR-573
- hsa-miR-431-3p
- hsa-miR-1304-5p
- hsa-miR-128-3p
- hsa-miR-4303
- hsa-miR-759
- hsa-miR-18b-5p
- hsa-miR-493-3p
- hsa-miR-20b-3p
- hsa-miR-18b-3p
- hsa-miR-224-5p
- hsa-miR-299-3p
- hsa-miR-3139
- hsa-miR-1226-3p
- hsa-miR-1184
